Transcription factor: THAP9 (THAP domain containing 9)
Species: Homo sapiens
Database: ChEA3 tissue library, pancreas
Content: genes co-expressed with the factor in samples of this tissue

Co-expressed genes (300):
ZNF627, MARCHF7, PPP4R2, PRMT9, TRUB1, ZNF304, POLR2M, MSANTD4, TRIM23, LIN7C, SLC71A1, RBM27, MIER3, ASNSD1, ZNF420, ZBTB6, SPAST, FAM169A, TYW2, KLHL15, UBE2W, CEBPZ, POLR2B, AP1AR, MATR3,
RANBP6, MYNN, HNRNPC, CAND1, TIGD4, ZZZ3, ASB7, XPO4, FASTKD2, ATAD1, HSF2, ZNF24, ZNF510, DCLRE1A, EAF1, TNPO1, TMED7, SOCS6, ARMCX5, NUP58, SDE2, EXOC8, MAPK6, GPBP1, HOMER1,
GCC1, SELENOI, GZF1, ZNF468, COPB1, BTBD8, POT1, ANKMY2, ZNF658B, ZNF845, CCNT1, IFT70B, TRAPPC13, SLC30A9, SAR1A, BBS10, SLC25A46, FEM1B, IMPA1, IFT70A, NMD3, ZNF770, BBS12, MFAP3, SLC9A6,
ZNF140, WDR47, TBK1, RPRD1A, AZIN1, ZBTB33, PPP1R15B, HAPSTR1, ZNF256, ZBTB10, NUDT12, HSPA13, SMU1, PPP1CB, TMX2P1, FBXO30, DNAJC27, BLTP3B, RLIM, ZNF14, TRAPPC8, TRIM37, CTDSPL2, TRPC1, CHUK,
CAPN7, LYSMD3, SNX14, THUMPD3, NANP, ZNF143, CMTR2, BBS7, DHX40, SERINC1, EIF4B, SPOPL, CCNC, ZNF570, SOCS4, SMAD5, BZW1, ABHD13, MATCAP2, ZNF214, FAM199X, TMTC3, FBXO33, AAGAB, HBS1L,
SAMTOR, MIS12, PNPLA8, GNPDA2, MIOS, BAG5, GOLT1B, NUP133, TMEM167A, PANK3, VMA21, XRCC6, ATP6V1A, SUCO, C1orf74, PLRG1, TBC1D23, USP38, TMEM135, TIGD6, ZNF180, ETAA1, CDC42, GTF3C3, DHX15,
ZNF45, ELMOD2, SMAD4, GHITM, CASD1, OBI1, ZBTB41, TMEM38B, ZNF155, COPS2, RSL24D1, SMIM13, FAM171B, PPP1R8, RGS22, ATG4A, ATG5, TWF1, PM20D2, KLHL12, SRP54, UBE3A, TMEM170B, GPRASP2, MTMR6,
METTL14, IPMK, ARL14EP, PIGK, LCORL, C9orf72, ZUP1, MTX3, TAF13, HFM1, FYTTD1, ARL6, SP3, G3BP2, RTCB, MIB1, RAB33B, TCEA1, TAF7, DDX50, ZDHHC17, TOMM70, MAPK8, TADA1, DDX20,
ATF2, ZNF25, ARPP19, ZSCAN12, ZFR, ZNF322, KLHDC10, RAD23B, ABRAXAS2, OTUD3, ZRANB1, NAA30, SGPP1, UHMK1, PPP2R1B, TMED2, ZNF484, GRM8, RRN3, HSPA9, C4orf33, CCDC121, BTBD1, ELP2, ABHD10,
ATL2, DNAJB14, RAB39A, GXYLT1P4, RAD17, MIGA1, ZKSCAN2, EIF3E, FAM76B, NRAS, GFM1, PLAA, FBXW11, SNX13, SC5D, ZDBF2, CDS2, GTF3C4, GC, TIGD2, ZNF624, YRDC, FBXL5, USP16, ZFAND4,
HMG20A, EXOC2, DMXL1, RNF138, MED23, ZNF10, THAP5, SCG5, ETF1, SCAMP1, RNGTT, ZNF329, PLEKHF2, RANBP2, GXYLT1P3, GPR180, MORF4L2, UBE4A, IBTK, POLR1F, UFM1, ANKRD13C, ZNF35, AP4E1, ASAH2B,
ZFP1, SHLD3, CSDE1, CANX, OAT, ZNF879, RNF14, HS2ST1, FAM20B, BIRC2, EFCAB7, SNX25, TSNAX, YTHDF3, PSMD10, ZFYVE9, ARHGAP5, ARMC1, GNL3, INTS2, LIG4, TSN, NAA35, LMAN1, CEP120
